Set: GOBP_POSITIVE_REGULATION_OF_PROTEIN_LOCALIZATION_TO_NUCLEOLUS
Species: Homo sapiens
Database: MSigDB 2026.2.Hs, GO biological process
Description: positive regulation of protein localization to nucleolus
Exact source: GO:1904751

Members (7):
- CACNB4 (calcium voltage-gated channel auxiliary subunit beta 4)
- MCRS1 (microspherule protein 1)
- NMD3 (NMD3 ribosome export adaptor)
- NPM1 (nucleophosmin 1)
- PINX1 (PIN2 (TERF1) interacting telomerase inhibitor 1)
- SIGMAR1 (sigma receptor chaperone 1)
- TERT (telomerase reverse transcriptase)
